Disease: Stargardt disease 1
Species: Homo sapiens
Database: Rat Genome Database disease ontology annotations
Description: A stargardt disease that is characterized by juvenile-onset macular dystrophy with rapid central visual impairment, progressive bilateral atrophy of the foveal retinal pigment epithelium, and the frequent appearance of yellowish flecks, defined as lipofuscin deposits, around the macula and/or in the central and near-peripheral areas of the retina and has material basis in homozygous or compound heterozygous mutation in the ABCA4 gene on chromosome 1p22.
Identifier: DOID:0061241
Synonyms: Macular dystrophy with flecks type 1; SEVERE EARLY-CHILDHOOD-ONSET RETINAL DYSTROPHY; Stargardt disease, recessive; STGD1
Parent terms: is a autosomal recessive disease; is a Stargardt disease; is a Retinal Dystrophy, Early Onset Severe
Evidence codes: IAGP association of genotype and phenotype; IDA direct assay; ISO sequence orthology

Genes annotated directly (6):
- ABCA4 (ATP binding cassette subfamily A member 4): IAGP from ClinVar; IAGP from OMIM; IAGP from ClinVar PMID:10090887; 46 more | susceptibility, IAGP PMID:22328824; IAGP PMID:24342785 | treatment, IDA PMID:18463687
- BEST1 (bestrophin 1): IAGP from ClinVar PMID:10854112
- CNGB3 (cyclic nucleotide gated channel subunit beta 3): IAGP from ClinVar PMID:15712225; IAGP from ClinVar PMID:25741868; IAGP from ClinVar PMID:28492532
- ELAC2 (elaC ribonuclease Z 2): IAGP from ClinVar PMID:28492532
- PROM1 (prominin 1): IAGP from ClinVar PMID:17605048
- PRPH2 (peripherin 2): IAGP from ClinVar PMID:10627133; IAGP from ClinVar PMID:11139241; IAGP from ClinVar PMID:16916875; 1 more
